negative regulation of DNA recombination (GO:0045910)
Caenorhabditis elegans, WormEnrichr library GO Biological Process AutoRIF Predicted zscore

Set type: genes predicted for the term from their co-expression with genes already linked to it

Genes (200):
lsy-12, aap-1, gex-3, isw-1, gsox-1, kin-18, F59E12.9, apr-1, ing-3, tex-2, ZK809.5, chin-1, T26A5.6, rig-4, swsn-7, hmp-1, unc-59, smc-6, wrm-1, set-14, M01B12.4, nprl-3, sqv-5, nmat-2, mel-11,
sur-2, spe-39, emb-5, F41H10.3, ppm-1.D, trr-1, puf-5, lin-36, nish-1, gon-4, gls-1, egl-27, par-3, pbrm-1, tres-1, jmjd-1.2, nfyb-1, jhdm-1, knl-2, scc-3, C02F12.8, jmjd-2, scc-1, wdr-20, mix-1,
let-526, mel-28, sumv-1, cfp-1, T11G6.5, Y42H9AR.4, nfx-1, lin-13, num-1, him-1, polq-1, picc-1, thoc-2, csk-1, mex-5, pig-1, pqn-59, rtel-1, daf-18, xnp-1, lsy-22, let-711, let-418, ced-9, unc-40,
cbpl-1, maco-1, spk-1, dpy-26, dog-1, ced-5, pup-2, lin-54, lotr-1, cash-1, gon-14, fsn-1, nmy-2, ekl-4, rrf-3, icp-1, sel-5, emb-30, R119.1, rmh-1, rbr-2, wee-1.3, evl-14, szy-20, fcd-2,
rad-54.L, rin-1, supr-1, gck-2, F19B10.5, usp-46, ztf-8, ceh-58, clk-2, Y48G1C.12, xpc-1, tbck-1, bet-1, npp-14, cyk-1, wnk-1, wdr-5.3, glp-1, cyk-4, lmbr-1, plk-1, ints-2, klp-19, bltp-2, F12A10.8,
brf-1, xpf-1, B0019.2, cbp-1, gei-6, rcor-1, lat-1, B0511.12, npp-7, hcp-1, D1044.6, T07F8.4, mtcu-2, baz-2, rde-3, K10C3.4, nefr-1, noca-1, egg-3, rsa-2, F13B12.6, sup-17, ced-3, tbc-20, swsn-4,
mip-2, let-502, dna-2, sgo-1, xpo-1, W06B4.1, mig-22, vab-1, pdzd-8, C50B6.3, R05H10.3, C06A5.3, unc-71, ztf-1, fbxa-153, ccz-1, nos-1, mes-4, usp-48, cdc-14, ZK973.1, pis-1, orc-1, hsf-1, egrh-3,
citk-2, srgp-1, clsp-1, mre-11, pole-1, C50F2.2, zyg-9, tam-1, kin-4, F46B6.5, hcp-6, lex-1, C50E3.5, C32D5.10, mask-1, top-2, ani-1, lin-23, capg-1, mbk-2, F26G1.1, hrpk-2, sin-3, aka-1, ced-4
